Organism: Mus musculus
Source: miEAA, GO Annotations indirect mature

microRNAs (6):
mmu-miR-3572-3p, mmu-miR-369-3p, mmu-miR-410-3p, mmu-miR-374b-5p, mmu-miR-344d-3p, mmu-miR-344e-3p

microRNA set: NAD+ synthase activity (GO:0008795)
